Organism: Homo sapiens
Source: DSigDB
Evidence: ChEMBL activity

Targets (5):
- CCND1 (cyclin D1)
- CDK4 (cyclin dependent kinase 4)
- CDK6 (cyclin dependent kinase 6)
- CDK7 (cyclin dependent kinase 7)
- CDK9 (cyclin dependent kinase 9)

Compound: Alvocidib
